Organism: Homo sapiens
Source: Rat Genome Database disease ontology annotations
Evidence codes: EXP inferred from experiment

Genes annotated directly (1):
- IFNA2 (interferon alpha 2): EXP from CTD PMID:15951019

Disease: Meningism
A condition characterized by neck stiffness, headache, and other symptoms suggestive of meningeal irritation, but without actual inflammation of the meninges (MENINGITIS). Spinal fluid pressure may be elevated but spinal fluid is normal. (DeJong, The Neurologic Examination, 4th ed, p673)
Identifier: DOID:9003303
Synonyms: Dupre's syndrome; Dupres Syndrome; Dupre Syndrome; Meningisms; Meningismus; Meningitis Like Reaction
Parent terms: is a Neurologic Manifestations
